C-X3-C chemokine receptor activity
Mus musculus, Gene Ontology annotations

Combining with a C-X3-C chemokine and transmitting the signal from one side of the membrane to the other to initiate a change in cell activity. A C-X3-C chemokine has three amino acids between the first two cysteines of the characteristic four-cysteine motif.

Identifier: GO:0016495
Parent terms: is a chemokine receptor activity
Aspect: molecular function
Evidence codes: IDA direct assay; IEA electronic annotation; ISO sequence orthology

Genes annotated directly (1):
- Cx3cr1 (C-X3-C motif chemokine receptor 1): enables, IDA PMID:10187784; IDA PMID:18971423; IEA; ISO
